# glucuronolactone reductase activity

Organism: Macaca mulatta
Source: Gene Ontology annotations
Aspect: molecular function
Evidence codes: IEA electronic annotation

Catalysis of the reaction: L-gulono-1,4-lactone + NADP+ = D-glucurono-3,6-lactone + H+ + NADPH.

Genes annotated directly (1):
- AKR1A1 (aldo-keto reductase family 1 member A1): enables, IEA

Identifier: GO:0047941
Parent terms: is a oxidoreductase activity, acting on the CH-OH group of donors, NAD or NADP as acceptor
